Organism: Homo sapiens
Source: Enrichr library Rare Diseases AutoRIF ARCHS4 Predictions
Set type: genes associated with a disease
Resource: https://amp.pharm.mssm.edu/geneshot/

Genes (200):
FCN2, C2, VNN1, ACSM5, FGA, F5, C3P1, ASGR2, CFHR3, ARG1, AFM, GCKR, RBP4, SLCO1B1, ACSM2B, FGL1, AMDHD1, CYP2E1, INHBC, NR1I2, OIT3, PGLYRP2, RP4-608O15.3, MLXIPL, HABP2,
TMPRSS6, FGB, OTC, ANG, DMGDH, FGG, HPD, PRODH2, MST1, CPN1, UROC1, HAL, SLC22A1, UGT2B4, GLYAT, MTND4P20, CFHR5, A1CF, ORM1, AKR1C4, CFHR1, NAT2, ADH1C, CPB2, AGXT2,
TFR2, ACOT12, F2, APOC2, ITIH3, CFH, MBL2, APCS, F13B, APOF, PON1, SULT2A1, AMBP, TDO2, APOC1, AOX1, C8B, HPX, ABCG5, KNG1, HGFAC, CPN2, HAO1, AADAC, BHMT,
CYP2A6, C4BPA, CYP4A22, FMO3, UGT2B10, TMT1A, CFHR4, ADH1A, ADH6, RGN, BHMT2, C6, RP5-966M1.6, C8A, HAAO, ORM2, HNF4A, F12, UGT1A4, HSD17B6, HP, RDH16, SLC38A3, LRG1, CFB,
SERPINA10, UGT1A1, LPA, SLC27A2, CYP2C9, C9, SERPING1, GLYATL1, ADH4, CFI, F11, APOC4-APOC2, C1RL, SERPINF2, HPR, MASP2, PKLR, GNMT, SLC22A10, SLC10A1, RBP5, VTN, MAT1A, EHHADH, PCK1,
ITIH1, PLGLB2, C4B, ASGR1, CYP2D6, CYP2C18, PROC, AGXT, ANGPTL3, GYS2, UGT1A3, HGD, GJB1, BAAT, CFHR2, CYP2C8, UGT2B7, SAA4, PLG, HAO2, SEC16B, F7, FTCD, SERPIND1, CYP2C19,
SDS, ITIH4, ACSM2A, GLYCTK, G6PC1, CIDEB, PAH, CYP4F3, GBP7, ABCC6, CYP4A11, HPN, CYP4F2, ALAD, ALDH4A1, SHMT1, PIPOX, UGT2B15, CYP8B1, ACAA1, SLC22A7, ADH1B, ALB, HRG, C4A,
APOC3, NR1H4, ABCB4, ACOX2, FMO5, ENTPD5, SERPINC1, SLC25A47, ABCB11, APOH, A1BG, C5, F9, APOA5, TAT, SLC28A1, DPYS, ABCG8, SERPINA1, RP11-35N6.6, CYP2B6, SERPINA4, ASL, SELENOP, SLC2A2

Set: Hemoglobin E disease
